ZNF292 (zinc finger protein 292)
Homo sapiens, ChEA3 tissue library, upper GI

Content: genes co-expressed with the factor in samples of this tissue

Co-expressed genes (300):
AHI1, LYARP1, AUH, TRIP11, DNAJC16, ICE2, GPR141, KRT40, ZDHHC11, ZNF730, RPS7P6, MFAP2, HSPD1P11, ACAP2, TAAR3P, RP11-677N16.1, RP11-471L13.3, SCN3B, RP11-667M19.1, CXorf58, RP11-108B14.4, PABPC1P11, ATRX, RP11-374M1.9, RP11-295P9.2,
AC073264.10, RBM39, YES1P1, COX6B2, MTRNR2L12, RP1-179P9.3, DCP1B, SLA2, UGT3A1, H3-3B, H2AC8, DGKI, RBP4, SIL1, NREP, EPB41L2, RPSAP6, SENP6, LUC7L3, AP000769.1, PURG, ARGLU1, HMGN3, FAM124B, AC005094.2,
PPFIA4, HMGN1P38, LIME1, POMP, SEPTIN14, ZNF491, NUDT17, PCDH18, TMEM223, R3HDML, CH507-42P11.1, RP11-466H18.1, ALG11, KATNAL2, SLC9B1, CLHC1, BTN2A2, DGLUCY, CHRNA6, ITSN1, SELENOH, SCN5A, CH17-472G23.4, RPS6P25, MGST3,
NPM1P2, C12orf56, RPL21P104, CBLN1, FSTL1, BNIP3P33, SUMO4, KRT8P41, RPEL1, RP11-1319K7.1, RP11-195E2.2, RP11-408E1.1, ZC3H13, SETP2, GPC2, ANKRD20A19P, GAGE1, PTPRZ1, RPS4XP15, ATP5PDP4, TRIM27, ZNF347, DNAI2, RPS10P2, VAPA,
MATR3, PRR13P2, RAB3IP, TMIGD2, PBX4, OVOL2, VCAN, FTOP1, ZNF333, RP11-745A24.2, NDUFA9P1, GABPB2, RAX2, CYP2T1P, LCN12, PCMTD1P2, CH25H, RP11-44F21.4, RP3-405J10.5, AC004813.1, PUM1, RPL34, ZNF197, RP11-365D9.1, RP11-829H16.2,
ZNF821, PYGO1, NAP1L5, RIBC1, NR2C2AP, PCDHAC2, RPLP1P13, NADK2, PRP4K, CCDC125, RPL35P1, MYH16, WBP2NL, RPL13AP2, CCL25, SNRPE, RAMP1, KCTD18, MACROH2A1, CFAP46, ANKRD20A1, H3-3A, GSTA3, DIPK1C, TAF9B,
PAXBP1, RP11-99A14.1, CDKN1C, MAPDA, AP000662.9, DRG2, NBEA, BOD1L1, SINHCAFP2, SCGB1A1, MBNL3, RPL5P5, COLEC12, CTD-2410N18.5, MS4A10, RAD51D, KIT, CHRNE, TCEAL8, AKR1C4, FAM161A, RPS25, RP4-583P15.14, FBXL2, RPL21P5,
HIVEP1, CYSLTR2, RPS10P28, TFF3, PTP4A3, OXR1, BDP1, NHS, ZNF827, SFXN1, TTC3, GTF2IRD1P1, ZSCAN10, SEC22A, ZFR2, TIA1, KIF26B, RP11-278C7.1, TTC14, TUBA4B, CCNI, DCC, EXOSC7, GFRA1, PNMA8A,
RPL38, UPK3B, CFAP96, STRBP, MEIS1, NPHP3, DIMT1, ALG5, LBHD1, RPL14, CSMD1, MPLKIP, WFDC2, RP11-392P7.1, RP1-6P5.2, FBN2, ZNF677, FLRT2, AMOT, RP11-102M11.1, RPL15, SLC52A1, GPM6B, PLAT, ZRANB2,
OLA1P2, GCFC2, CFAP221, TMPOP2, RP11-119F7.3, YTHDC1, HELLS, SLC30A8, GRIN3B, RPL37AP8, TUNAR, CDH12, PPIP5K2, RPS20, TCAP, CEP350, ATP5F1E, TGDS, HES6, CYP1A2, EIF3CL, COMMD1, POGLUT1, BRCA1, TSHZ2,
CPT1C, RP11-1016B18.1, SMARCD3, SEC31A, NFRKB, ANKRD36C, SPTBN4, STEAP2, SERINC5, RPS12P5, PLAC8, FSTL4, ARMH1, AC002366.3, FMC1, LRRC2, UBE3D, ATM, KRT10-AS1, RPL12P2, XCL1, DNAJC21, MTND1P32, PCF11, WSB1,
FUT2, ARID1B, RPL36, MYL10, RP11-763B22.11, MLLT10, BPTF, HTRA4, GABRA1, APBA3, DNLZ, ELOVL6, KDM6A, RPL35A, CLDN10, ATG10, YIPF2, DOK6, KCTD9P4, BAZ2B, RPL22, SLC1A6, PSD3, MSANTD2, MPHOSPH8
